Set: aorta hypoplasia
Species: Mus musculus (genes given as human orthologs)
Database: Harmonizome dataset MPO Gene-Phenotype Associations
Description: underdevelopment or reduced size of the main trunk of the systemic arterial system that originates from the base of the left ventricle of the heart and extends to the abdomen at the point where it branches into the common iliac arteries, usually due to reduced cell number (Mammalian Phenotype Ontology, MP_0010541)
Link: http://www.informatics.jax.org/searches/Phat.cgi?id=MP:0010541
Set type: phenotype
Association: gene-phenotype associations from phenotyping studies of knockout mice
Measurement: association by various assays depending on phenotype

Genes (7):
EDN1, DNM2, HOXA3, FOXJ1, EDNRA, INVS, HECTD1
